# regulation of Rab protein signal transduction

Organism: Mus musculus
Source: Gene Ontology annotations
Aspect: biological process
Evidence codes: IBA biological aspect of ancestor; IEA electronic annotation; ISO sequence orthology; ISS sequence or structural similarity

Any process that modulates the frequency, rate or extent of Rab protein signal transduction.

Genes annotated directly (7):
- Dennd1a (DENN domain containing 1A): involved in, ISO
- Dennd3 (DENN domain containing 3): involved in, IBA
- Dennd4a (DENN domain containing 4A): involved in, IBA
- Dennd4b (DENN domain containing 4B): involved in, IBA; ISO
- Dennd4c (DENN domain containing 4C): involved in, IBA
- Madd (MAP-kinase activating death domain): involved in, IBA; ISO
- Sgsm3 (small G protein signaling modulator 3): involved in, ISS; IEA

Identifier: GO:0032483
Parent terms: is a regulation of small GTPase mediated signal transduction
Regulates: regulates Rab protein signal transduction
